Organism: Danio rerio
Source: Alliance of Genome Resources curated wild-type expression
Aspect: zebrafish anatomy

Genes expressed here (4):
- adamts9 (ADAM metallopeptidase with thrombospondin type 1 motif, 9): (Segmentation:26+ somites, RNA in situ) PMID:25879701
- hes4 (hes family bHLH transcription factor 4): (Segmentation:20-25 somites, RNA in situ) PMID:39628452
- pax2a (paired box 2a): (Segmentation:14-19 somites, RNA in situ) PMID:17164423
- sost (sclerostin): (Segmentation:14-19 somites, RNA in situ) PMID:22575304; (Segmentation:20-25 somites, RNA in situ) PMID:22575304

Further genes annotated to more specific terms (16):
- atoh1a (atonal bHLH transcription factor 1a)
- atoh8 (atonal bHLH transcription factor 8)
- atp1b3a (ATPase Na+/K+ transporting subunit beta 3a)
- crestin (crestin)
- dag1 (dystroglycan 1)
- evx1 (even-skipped homeobox 1)
- large2 (LARGE xylosyl- and glucuronyltransferase 2)
- myh14 (myosin, heavy chain 14, non-muscle)
- neo1a (neogenin 1a)
- pcdh19 (protocadherin 19)
- pou3f1 (POU class 3 homeobox 1)
- pou3f3b (POU class 3 homeobox 3b)
- sema3aa (sema domain, immunoglobulin domain (Ig), short basic domain, secreted, (semaphorin) 3Aa)
- smoc2 (SPARC related modular calcium binding 2)
- wnt1 (wingless-type MMTV integration site family, member 1)
- wnt3 (wingless-type MMTV integration site family, member 3)

Structure: rhombic lip
The interface between the dorsal neuroepithelium and the roof plate of the fourth ventricle. The source of a number of migratory neuron populations of the hindbrain.
Identifier: ZFA:0001440
Parent terms: is a anatomical entity; is a multi-tissue structure; part of hindbrain
Child terms with annotated genes: lower rhombic lip (2); upper rhombic lip (18)
